GO term: positive regulation of eating behavior
Species: Homo sapiens
Database: Gene Ontology annotations
Description: Any process that activates or increases the frequency, rate or extent of eating behavior.
Identifier: GO:1904000
Synonyms: positive regulation of eating behaviour; up regulation of eating behavior; up regulation of eating behaviour; up-regulation of eating behavior; up-regulation of eating behaviour; upregulation of eating behavior
Parent terms: is a regulation of eating behavior; is a positive regulation of feeding behavior
Regulates: positively regulates eating behavior
Aspect: biological process
Evidence codes: IEA electronic annotation; ISS sequence or structural similarity

Genes annotated directly (6):
- GHRL (ghrelin and obestatin prepropeptide): involved in, IEA
- GHSR (growth hormone secretagogue receptor): involved in, IEA
- NPY (neuropeptide Y): involved in, ISS; IEA
- NPY1R (neuropeptide Y receptor Y1): involved in, ISS
- OPN3 (opsin 3): involved in, ISS; IEA
- OPRK1 (opioid receptor kappa 1): involved in, IEA
